NUDT15 (Homo sapiens): relations recorded in curated interaction databases

NUDT15 interacts with BCAS4 (BioGRID) [PMID 33961781]; C1orf220 (IntAct/BioGRID) [PMID 26186194, 28514442, 33961781]; CLPSL1 (IntAct/BioGRID) [PMID 26186194, 28514442, 33961781]; GABARAPL2 (IntAct/BioGRID) [PMID 32296183]; HSPB6 (BioGRID) [PMID 33961781]; LCN15 (IntAct/BioGRID) [PMID 26186194, 28514442, 33961781]; LZTS2 (IntAct/BioGRID) [PMID 26186194, 28514442, 33961781]; PLEKHA4 (BioGRID) [PMID 31091453]; SRD5A3 (IntAct/BioGRID) [PMID 21988832]; TNIP2 (BioGRID) [PMID 27609421].